# chloride:bicarbonate antiporter activity

Organism: Sus scrofa
Source: Gene Ontology annotations
Aspect: molecular function
Evidence codes: IBA biological aspect of ancestor; IEA electronic annotation

Enables the transfer of a solute or solutes from one side of a membrane to the other according to the reaction: chloride(in) + HCO3-(out) = chloride(out) + HCO3-(in).

Genes annotated directly (3):
- SLC26A11 (solute carrier family 26 member 11): enables, IEA
- SLC4A2 (solute carrier family 4 member 2): enables, IEA
- SLC4A9 (solute carrier family 4 member 9): enables, IEA

Genes annotated directly: enables, IBA (6):
SLC26A1, SLC26A2, SLC26A4, SLC26A5, SLC26A8, SLC26A9

Genes annotated directly: enables, IBA; IEA (5):
SLC26A3, SLC26A6, SLC26A7, SLC4A1, SLC4A3

Further genes annotated to more specific terms (2):
SLC4A8, SLC4A10

Identifier: GO:0140900
Synonyms: bicarbonate:chloride antiporter activity; chloride:hydrogencarbonate antiporter activity
Parent terms: is a solute:inorganic anion antiporter activity; is a chloride transmembrane transporter activity; is a bicarbonate:monoatomic anion antiporter activity
Child terms with annotated genes: sodium,bicarbonate:chloride antiporter activity (3)
